Set: Leukemia
Species: Homo sapiens
Database: Harmonizome dataset DISEASES Experimental Gene-Disease Association Evidence Scores 2025
Description: A cancer that affects the blood or bone marrow characterized by an abnormal proliferation of blood cells.. A progressive, malignant disease of the blood-forming organs, characterized by distorted proliferation and development of leukocytes and their precursors in the blood and bone marrow. Leukemias were originally termed acute or chronic based on life expectancy but now are classified according to cellular maturity. Acute leukemias consist of predominately immature cells; chronic leukemias are composed of more mature cells. (From The Merck Manual, 2006)|A malignant (clonal) hematologic disorder, involving hematopoietic stem cells and characterized by the presence of primitive or atypical myeloid or lymphoid cells in the bone marrow and the blood. Leukemias are classified as acute or chronic based on the degree of cellular differentiation and the predominant cell type present. Leukemia is usually associated with anemia, fever, hemorrhagic episodes, and splenomegaly. Common leukemias include acute myeloid leukemia, chronic myelogenous leukemia, acute lymphoblastic or precursor lymphoblastic leukemia, and chronic lymphocytic leukemia. Treatment is vital to patient survival; untreated, the natural course of acute leukemias is normally measured in weeks or months, while that of chronic leukemias is more often measured in months or years. (Experimental Factor Ontology, EFO_0000565)
Set type: disease
Association: gene-disease associations by integrating evidence from experimental studies
Measurement: genetic association by data aggregation from genome-wide association and other genetic association studies

Genes (189):
RTKN2, ARID5B, GRAMD1B, IKZF1, FIGNL1, DDC, ACOXL, BCL2L11, IRF8, IRF4, DUSP22, EXOC2, SP140, SP110, SP140L, COX4I1, HLA-DRB1, HLA-DQA1, HLA-DRB5, ACTA2, FAS, STAMBPL1, ZNF280D, TEX9, MNS1,
EMC8, ITPR3, BAK1, SPAG6, PIP4K2A, BCL2, PHLPP1, KDSR, BUB1, CFLAR, CASP10, CASP8, CDH24, RNF212B, PSMB5, ACIN1, SLC7A8, PSMB11, C14orf119, CEBPE, ASCL2, C11orf21, CD81, TSPAN32, NDUFB3,
OPRM1, IPCEF1, LEF1, HADH, E2F2, RPL11, ID3, ACTRT3, LRRC31, MYNN, LRRC34, LRRIQ4, SLC6A18, CLPTM1L, SLC6A19, TERT, CALM3, PRKD2, STRN4, PTGIR, GNG8, DACT3, FKRP, FLACC1, GATA3,
TAF3, ILRUN, SPDEF, POT1, GPR37, CAMK2D, ARSJ, BANK1, RHOU, IKZF3, PSMD3, LRRC3C, ORMDL3, GSDMA, ZPBP2, GSDMB, BTBD16, TACC2, NSMCE4A, SLC1A5, MTAP, CDKN2B, CDKN2A, ABHD12B, PYGL,
TRIM9, TPRG1, TP63, BMF, EIF2AK4, SRP14, BUB1B, SP4, DNAH11, GRB10, VMP1, NQO2, SERPINB6, RIPK1, SERPINB9, MGAT5, PACSIN1, GPSM3, NOTCH4, TSBP1, PBX2, ORC2, LPP, RREB1, SSR1,
OAS1, OAS3, RPH3A, OAS2, TUBD1, PTRH2, RPS6KB1, RNFT1, CLTC, WSB1, SEPTIN2, HDLBP, FARP2, ARSA, MAPK8IP2, ADM2, SYCE3, SBF1, CHKB, CPT1B, TYMP, KLHDC7B, NCAPH2, PPP6R2, MIOX,
LMF2, HLA-DQB2, HLA-DQA2, CCDC171, EOMES, TMPRSS5, ZW10, DRD2, EXOC6, KIF11, HHEX, DMRTA1, OR5M8, OR5M3, OR8K1, OR8K3, OR8J1, OR5M9, OR8U1, MBD1, CXXC1, SKA1, CFAP53, IRF2, PMAIP1,
ODF1, KLF10, ZBTB7A, MAP2K2, CREB3L3, PIAS4, EEF2, DAPK3, QPCT, PRKD3, ETS1, FLI1, THEMIS, PTPRK
